Organism: Homo sapiens
Source: miEAA, miRBase Seed family mature

microRNAs (1):
hsa-miR-598-5p

microRNA set: CGGUGAU
